Organism: Homo sapiens
Source: Harmonizome dataset GO Biological Process Annotations
Set type: biological process
Association: gene-biological process associations from curated gene annotations
Measurement: association by literature curation

Genes (15):
AGO1 AGO2 AGO3 AGO4 AJUBA CELF1 CNOT1 CNOT6 CNOT7 CNOT8 LIMD1 TNRC6A TNRC6B TNRC6C WTIP

Gene set: posttranscriptional gene silencing
The inactivation of gene expression by a posttranscriptional mechanism. (Gene Ontology, GO_0016441)
Link: http://amigo.geneontology.org/amigo/term/GO:0016441
